Hypoplastic Left Heart Syndrome 2
Homo sapiens, Rat Genome Database disease ontology annotations

Identifier: DOID:9005839
Synonyms: HLHS2
Parent terms: is a hypoplastic left heart syndrome
Evidence codes: IAGP association of genotype and phenotype

Genes annotated directly (1):
- NKX2-5 (NK2 homeobox 5): IAGP from OMIM; IAGP from ClinVar PMID:10587520; IAGP from ClinVar PMID:11714651; 6 more
